Organism: Homo sapiens
Source: DSigDB
Evidence: ChEMBL activity

Targets (2):
- KDM4A (lysine demethylase 4A): Potency 19952.6 nM
- TDP1 (tyrosyl-DNA phosphodiesterase 1): Potency 14125.4 nM

Compound: CEFIXIME
